Compound: Emtricitabine
Species: Homo sapiens
Database: DSigDB
Evidence: PubChem bioassay activity

Targets (2):
- PLCG1 (phospholipase C gamma 1)
- PLCB3 (phospholipase C beta 3)
